Organism: Homo sapiens
Source: Harmonizome dataset HMDB Metabolites of Enzymes
Set type: metabolite
Association: protein-metabolite associations by manual literature curation
Measurement: association by literature curation

Genes (77):
PLA2G2F PLD3 PLD4 PLD6 PCYT1A PEBP4 PLB1 ATP8B3 PITPNB PLA2G5 ATP9A ATP8B2 PLSCR4 PLA2G12B PLA2G4E ATP10D PLA2G12A PLSCR5 LCAT LYPLA1 PLA2G4C CLC PLSCR2 ATP8A2 PLA2G2E
PLA2G15 PLA2G2C PLCD3 ATP8B1 PLSCR3 ATP8B4 PITPNM2 PNPLA6 PITPNM3 PLTP PITPNA PEMT APOA5 PLA2G6 ATP11B LRAT PLA2G4F CEPT1 PLD2 LPCAT2 PLA2G10 MOGAT2 PLA2G3 SCGB1A1 PLSCR1
ATP10A CHPT1 LPCAT1 LPCAT3 CHKA PLA2G4B PCTP SGMS2 LYPLA2 PLA2G4A ATP11A SGMS1 PCYT1B ARFGAP1 BDH1 PLA2G4D ATP11C PLD1 PTDSS1 ABCB4 ATP8A1 PLA2G2D ATP10B PITPNM1 PEBP1
PLA2G1B PLA2G2A

Set: PC(22:2(13Z,16Z)/22:6(4Z,7Z,10Z,13Z,16Z,19Z))
Link: http://www.hmdb.ca/metabolites/HMDB08616
